amylo-alpha-1,6-glucosidase activity
Sus scrofa, Gene Ontology annotations

Catalysis of the hydrolysis of (1->6)-alpha-D-glucosidic branch linkages in glycogen phosphorylase limit dextrin. Limit dextrin is the highly branched core that remains after exhaustive treatment of glycogen with glycogen phosphorylase. It is formed because these enzymes cannot hydrolyze the (1->6) glycosidic linkages present.

Identifier: GO:0004135
Synonyms: amylo-1,6-glucosidase activity
Parent terms: is a alpha-glucosidase activity
Aspect: molecular function
Evidence codes: IBA biological aspect of ancestor; IEA electronic annotation

Genes annotated directly (1):
- AGL (amylo-alpha-1, 6-glucosidase, 4-alpha-glucanotransferase): enables, IEA; IBA
